# GOBP_NEGATIVE_REGULATION_OF_AMYLOID_PRECURSOR_PROTEIN_BIOSYNTHETIC_PROCESS

Organism: Homo sapiens
Source: MSigDB 2026.2.Hs, GO biological process

negative regulation of amyloid precursor protein biosynthetic process

Members (21):
- ABCA7 (ATP binding cassette subfamily A member 7)
- ADAM10 (ADAM metallopeptidase domain 10)
- AGO2 (argonaute RISC catalytic component 2)
- BACE2 (beta-secretase 2)
- GDPD5 (glycerophosphodiester phosphodiesterase domain containing 5)
- ITM2A (integral membrane protein 2A)
- ITM2B (integral membrane protein 2B)
- ITM2C (integral membrane protein 2C)
- MIR101-1 (microRNA 101-1)
- MIR106A (microRNA 106a)
- MIR144 (microRNA 144)
- MIR147A (microRNA 147a)
- MIR153-1 (microRNA 153-1)
- MIR17 (microRNA 17)
- MIR20A (microRNA 20a)
- MIR298 (microRNA 298)
- MIR31 (microRNA 31)
- MIR323A (microRNA 323a)
- MIR455 (microRNA 455)
- MIR520C (microRNA 520c)
- MIR644A (microRNA 644a)

Exact source: GO:0042985
